# fatty acyl-CoA hydrolase activity

Organism: Macaca mulatta
Source: Gene Ontology annotations
Aspect: molecular function
Evidence codes: IBA biological aspect of ancestor; IEA electronic annotation

Catalysis of the reaction: a fatty acyl-CoA + H2O = a fatty acid + CoA + H+.

Genes annotated directly (1):
- ACOT6 (acyl-CoA thioesterase 6): enables, IBA

Genes annotated directly: enables, IEA (8):
ABCD1, ABCD2, ABCD3, ACAA2, ACOT2, ACOT7, ACSBG2, EGFL8

Genes annotated directly: enables, IBA; IEA (4):
- ACOT13 (acyl-CoA thioesterase 13)
- ACOT8 (acyl-CoA thioesterase 8)
- ACOT9 (acyl-CoA thioesterase 9)
- BAAT (bile acid-CoA:amino acid N-acyltransferase)

Further genes annotated to more specific terms (9):
- DESI1 (desumoylating isopeptidase 1)
- MBLAC2 (metallo-beta-lactamase domain containing 2)
- CLN5 (CLN5 lysosomal BMP synthase)
- DESI2 (desumoylating isopeptidase 2)
- ACOT11 (acyl-CoA thioesterase 11)
- HADHA (hydroxyacyl-CoA dehydrogenase trifunctional multienzyme complex subunit alpha)
- THEM4 (thioesterase superfamily member 4)
- HIBCH (3-hydroxyisobutyryl-CoA hydrolase)
- PLA2G6 (phospholipase A2 group VI)

Identifier: GO:0047617
Synonyms: acyl-CoA thioesterase activity; acyl-CoA thiolesterase activity
Parent terms: is a acyl-CoA hydrolase activity
Child terms with annotated genes: medium-chain fatty acyl-CoA hydrolase activity (2); long-chain fatty acyl-CoA hydrolase activity (11); very long-chain fatty acyl-CoA hydrolase activity (3); short-chain fatty acyl-CoA hydrolase activity (1)
